Phenotype: antennal lobe glomerulus DA3
Species: Drosophila melanogaster
Database: FlyBase phenotype annotations (phenotypic class, or the anatomical structure affected)
Description: Dorso-anterior glomerulus of the adult antennal lobe. It lies dorsal to glomerulus D and ventrolateral to glomerulus DL3.
Identifier: FBbt:00003934
Synonyms: antennal glomerulus DA3
Parent terms: is a adult olfactory antennal lobe glomerulus

Genes whose perturbation gives this phenotype (1):
- mam (mastermind): mam<k1514> PMID:17220884
